microRNA set: Activation of caspases through apoptosome-mediated cleavage
Species: Homo sapiens
Database: miEAA, miRPathDB Reactome mature

microRNAs (11):
- hsa-miR-106a-5p
- hsa-miR-215-5p
- hsa-miR-221-3p
- hsa-miR-224-5p
- hsa-miR-2861
- hsa-miR-34a-5p
- hsa-miR-34b-3p
- hsa-miR-564
- hsa-miR-582-5p
- hsa-miR-6076
- hsa-miR-6797-3p
